Naxos disease
Rattus norvegicus, Alliance of Genome Resources disease annotations

A nonepidermolytic palmoplantar keratoderma that is characterized by palmoplantar keratoderma, woolly hair and arrhythmogenic right ventricular cardiomyopathy and that has material basis in homozygous mutation in the plakoglobin gene on chromosome 17q21.

Identifier: DOID:0080551
Synonyms: arrhythmogenic right ventricular cardiomyopathy with skin, hair, and nail abnormalities; keratosis palmoplantaris with arrhythmogenic cardiomyopathy; Mal de Naxos; NXD; palmoplantar keratoderma with arrhythmogenic right ventricular cardiomyopathy and woolly hair; woolly hair, palmoplantar keratoderma, and cardiac abnormalities
Parent terms: is a nonepidermolytic palmoplantar keratoderma; is a arrhythmogenic right ventricular cardiomyopathy; is a hair disease
Child terms with annotated genes: Carvajal syndrome (1)
Evidence codes: IEA electronic annotation

Associated genes (1):
- Jup (junction plakoglobin): implicated via orthology, IEA based on JUP (Hsa)

Further genes annotated to more specific terms (1):
- Dsp (desmoplakin)
